Therapeutic Target Database, clinical trial target

Drugs by highest clinical status
Phase 3: G17DT

Function: Gastrin stimulates the stomach mucosa to produce and secrete hydrochloric acid and the pancreas to secrete its digestive enzymes. It also stimulates smooth muscle contraction and increases blood circulation and water secretion in the stomach and intestine.
Class: Gastrin cholecystokinin
Synonyms: Gastrin6; GAST; G52; G34; G14
Gene: GAST
Target: Gastrin (GAST)
